Organism: Danio rerio
Source: FishEnrichr library GO Biological Process 2018
Set type: genes annotated to a Gene Ontology biological process

Genes (9):
atp6v0a2b si:ch73-173p19 tcirg1b atp6v0a1a atp6v0a1b tcirg1a dmxl2 atp6v0a2a atp6v0d1

Gene list: vacuolar acidification (GO:0007035)
